# 5'-3' DNA/RNA helicase activity

Organism: Macaca mulatta
Source: Gene Ontology annotations
Aspect: molecular function
Evidence codes: IEA electronic annotation

Unwinding of a DNA/RNA duplex in the 5' to 3' direction, driven by ATP hydrolysis.

Genes annotated directly (3):
- PIF1 (PIF1 5'-to-3' DNA helicase): enables, IEA
- SETX (senataxin): enables, IEA
- UPF1 (UPF1 RNA helicase and ATPase): enables, IEA

Identifier: GO:0033678
Synonyms: 5' to 3' DNA/RNA helicase activity; ATP-dependent 5' to 3' DNA/RNA helicase activity; ATP-dependent 5'-3' DNA/RNA helicase activity
Parent terms: is a DNA/RNA helicase activity
